Otx1 (orthodenticle homeobox 1)
Mus musculus, DoRothEA, low-confidence levels D and E

Confidence scale: A (highest, curated) to E (lowest, predicted from motifs or co-expression)

Confidence E, positive mode of regulation (510):
Ceacam10, Osbpl9, Smtn, BC080695, Epha2, Pramel39-ps, 2310034G01Rik, Snapc5, Zfp942, Zfp981, Ifna9, Lypd2, Trim38, Zfp516, Nlrp6, Hunk, Gjd2, Fgfr1op2, Esrp1, Wif1, Zfp946, Igsf10, Zp3, Tex9, Atp6v0a4,
Grp, Gtf2ird1, B3gnt5, Cxcr2, Fbxo25, Zfp995, Crkl, Serpinb11, Pramel4, Entpd4, Zfp992, Ugt1a9, Dok1, Aftph, Tomm70a, Dll3, 1700102P08Rik, Sorbs1, Bzw1, Ankfy1, Ahcy, Dnaja4, Ugt1a10, Syne1, Stx2,
Aim2, Oog4, Phf20, Ceacam2, Dpep3, Dnal4, Mxra8, Lmnb1, R3hdm1, Ndrg4, Mapkapk2, Ncstn, Rccd1, Naa40, Fbxo4, Zfp944, Fbxo17, Ubr4, Ier3, Mylk, Dennd2a, Cbx7, Tnfaip8l1, Pgm2, Mtus1,
Prmt9, Armcx2, Fam76b, Barx2, Cars1, Pglyrp4, Pet117, Pls3, Dmgdh, Hbq1a, Pramel11, Lrtm1, Rrh, Tmprss11f, Zfp534, Ifna15, Araf, Tmbim1, Batf, Cdk11b, Robo3, Slc35f1, Hsd17b1, Eif5a2, Ggt1,
Mettl4, BC025920, Zfp994, Arid1a, Ints5, Gatc, Iqsec1, Fmnl1, Sapcd2, Ifna11, Hbq1b, Entpd4b, Ak9, Fnbp4, Boc, Sirt6, Skap2, Tppp2, Cemip, Rab25, Ugt1a8, Map3k7, Tulp4, Tm9sf2, Taf12,
Thap12, Fam53c, Clcn4, Loxl3, Zfp655, Pitpnm2, Pde5a, Mettl21a, Dzip1l, Ovol2, Calu, Ppic, Adat1, Irf2bp1, Slc4a11, Mon2, App, Optn, Plpp4, Klc2, BC061212, Ezh2, Tnrc18, Pierce2, Pramel16,
Actrt2, Dcakd, Sh2d4b, Pramel5, Tlk2, Tgfb1, Pramel17, Ifitm1, Sack1f, Ccpg1, Gapvd1, Chrna2, Pramel52-ps, Pramel12, Ulk1, Prom1, Cimip1, Skil, Cebpzos, Nfrkb, BC005537, Krtap3-3, Zfp13, Tgfa, Sms,
Ifitm2, Mettl6, Med13, Mical3, Zc3h12a, Zfp990, Mrpl22, Spata17, Ifitm7, Mterf4, Ifna4, Prokr2, Nefl, Tns4, Pramel55, Timm22, Or9g4, Il12a, Zfp985, Gde1, Emc3, Ap3b2, Prkd3, Plpp1, Atp13a5,
Dhx16, Stpg1, Serpinb7, Fbxl5, Trak1, D630039A03Rik, Capn13, Krt23, Zfp947, Gskip, Tada2a, Hnrnpa2b1, Sptbn4, Cbx3, Myo1e, Acvr1c, Mylpf, Tmem9, Ank1, Tbc1d5, Tnrc6a, Scnn1g, Tstd1, Cacna2d4, C87414,
Kifc5b, Zfp991, Spopl, Tssk3, Slc13a2, Hsd17b14, Lama3, Plac8l1, Vopp1, Nr2e1, Irgc, Sema5b, Ifnab, Tnfrsf21, Ildr1, Cltrn, Ntrk1, Rpgrip1, Mtcl1, Fyn, Gjc1, Pramel13, Zbtb14, Plk4, Tpm2,
Slc22a8, Lrrc37a, Kat14, Hnrnpl, Fam25a, Lipm, Bfsp1, Ndufaf3, Cdc42bpg, Zfp989, Or9q2, Pramel15, Zfp945, Brwd1, Fchsd2, Mroh2a, Rem2, Cabp2, Usp31, Drosha, Ca6, Rex2, Ndufaf5, Ifna2, Pom121,
St3gal1, Serpinb5, Foxe1, Pde1a, Glis2, Chchd2l2, Gfm1, Gnb5, Vps9d1, Trim2, Map7d2, Ik, Nsun7, Tg, Aasdh, Sugp1, Pkhd1, U2af1, Ifna1, Kifc1, Brcc3, Krt82, Ano2, Ifna6, Nrn1,
Arhgef15, Septin9, Gnai2, Senp1, Cdh10, Serpina6, Cs, Zc2hc1a, Ints13, Cnih4, Adamts18, Foxj1, Pms1, Chd7, Chmp2a, Capza3, Pld6, Abca8b, Pramel6, C87499, Zfp986, Kank2, Commd3, Cwh43, Sox21,
Emc9, Pde4a, Rdh11, Clvs1, Tnpo3, Rpl11, Fig4, Cables1, Psma3, Ewsr1, Pcare, Spag6l, Numa1, C87977, Krtap3-2, Sp2, Rhbdd3, Mki67, Mllt3, Arl4d, Wipf2, Abcc9, Csn3, Slc25a31, Cep250,
Otos, Jade1, 9530068E07Rik, Snrpf, Cxcr1, Kcnf1, Otud5, Flywch1, Mrpl33, Zfp980, Diaph3, Zfp11, Plpp3, Il36rn, Mbd3l2, Uqcrc2, Pramel48, Syt10, Hrh1, E2f3, Oog3, Pmpcb, Mef2c, Kcnj2, F11r,
Zfp988, Prelid2, Rtn4rl1, Cby1, Pin4, Rap1gap, Trmt44, Arhgap20, Tcf7, Eif1, Eya4, Ccdc59, Or2a5, Cldn23, Hoxb8, Ifna16, Zfp984, Ly6d, Fibcd1, Zcchc3, Eif3i, Cep57, Scfd2, Ago1, Npc1,
Padi3, Lrrc4c, Irx5, Oog1, H2-Eb2, Pik3r1, Csl, Pramel1, Slc22a16, Zfp978, Clip4, Bin1, Apoc1, Zfp276, Atp2b1, Ifna7, Sun2, Mtmr14, Gdf5, Elf5, Trpm1, Defb36, Mdm2, Cspg5, Gulp1,
Ssh1, Asah2, Eed, Oog2, Borcs5, Prkx, Fezf2, Nifk, D130043K22Rik, Treml2, Pikfyve, Zfp760, Slc35a4, Zfp820, Pramel7, Ehhadh, Sox15, Mthfr, Letm2, Ctbp2, Tpmt, Bhlhe41, Pank3, Vav3, Ifna12,
Ccdc82, Tmem132d, Fam229a, Zfp943, Arfgef1, Ifna5, Csmd2, Lrp4, Pde11a, Ndc80, Ankrd24, Bmi1, Acaca, Bpifb2, Tfap2c, Ifitm6, Otop3, Rrad, Rpl32, Ifna14, Nmt1, Dennd2d, Fdx2, Spmap2, Pramel14,
Med28, Alx1, Prickle1, Mical1, Emilin3, Adh7, Fads6, Saal1, Fsd1l, Zfp78, Parp9, Zfp979, Nit1, Tmc5, Tbr1, Gabra1, Palb2, Acadl, Dusp9, Zfp993, Ifna13, Tafa2, Nectin4, Ifitm3, Tmem258,
Cbl, Fen1, Best1, C130073F10Rik, Dalrd3, Erbb3, Zfp987, Hmgcl, Il1f9, Ceacam1
